# PHF12 (PHD finger protein 12)

Organism: Homo sapiens
Source: RegNetwork

Targets (3):
HDAC1, MORF4L1, SIN3A
